Donohue syndrome
Drosophila melanogaster, Alliance of Genome Resources disease annotations

A syndrome that is characterized by protuberant and low-set ears, flaring nostrils, thick lips, enlarged secondary sex organs and overwhelming insulin resistance and has material basis in mutation within the INSR gene causing abnormalities in the insulin receptor.

Identifier: DOID:0050470
Synonyms: leprechaunism; leprechaunism syndrome
Parent terms: is a autosomal recessive disease; is a syndrome; is a Multiple Abnormalities; is a Craniofacial Abnormalities; is a diabetes mellitus
Evidence codes: IEA electronic annotation

Associated genes (1):
- InR (Insulin-like receptor): implicated via orthology, IEA based on INSR (Hsa), Insr (Mmu)
